Organism: Schizosaccharomyces pombe
Source: PomBase single-locus phenotype annotations

Genes whose perturbation gives this phenotype (3):
- etd1 (Spg1-binding protein Etd1): etd1-1 (unknown, Not assayed or wild type, microscopy) PMID:15933715
- plo1 (Polo kinase Plo1): plo1delta (deletion, microscopy) PMID:7744248
- rng2 (IQ motif containing GTPase activating protein): rng2delta (deletion, microscopy) PMID:9635188

Phenotype: inviable after spore germination, without cell division, multinucleate cell with elongated germ tube
A phenotype in which a spore germinates to produce an elongated germ tube, and in which the nucleus divides at least once to produce a multinucleate cell. The cell does not divide, and eventually dies.
Identifier: FYPO:0002816
Synonyms: inviable germinated spore, without cell division, multinucleate cell with elongated germ tube; inviable multinucleate germinated spore with elongated germ tube; lethal after spore germination, without cell division, multinucleate cell with elongated germ tube; multinucleate after spore germination with elongated germ tube
Parent terms: is a inviable elongated multinucleate vegetative cell; is a inviable after spore germination, without cell division, with elongated germ tube
